Organism: Homo sapiens
Source: GeneSigDB
Tissue: Stem Cell
Study organism: Human
Platform: affy_U133A
Source paper: PMID 18487511, TableS21

Genes (32):
EPB42, AC003102.1, ANK1, HLA-DRA, EPX, AQP3, BLVRA, HLA-DRB1, HLA-B, SPTB, CD55, ERAP1, PPOX, ADD2, H2BC12, NCF4, B3GALNT1, ALAD, HBA1, MNDA, RNASE2, FCER1A, RP11-872D17.8, ALAS2, CXCR4,
BSG, ACKR1, IKBKE, MPO, HBB, EPOR, TPSAB1

Signature: StemCell_Singleton08_47genes
Table S2. Selected genes that are differentially expressed between In(Lu) and control cells at day 4 of culture Differentially expressed genes are grouped according to gene ontology terms showing enrichment. Genes showing higher expression in In(Lu) cells than in control cells have positive values; genes showing lower expression in In(Lu) cells than in control cells have negative values.
